endocytic hemoglobin import into cell
Candida albicans SC5314, Gene Ontology annotations

The directed movement of hemoglobin into a cell by receptor-mediated endocytosis.

Identifier: GO:0020028
Synonyms: haemoglobin uptake; hemoglobin uptake
Parent terms: is a receptor-mediated endocytosis; is a protein transport; is a protein localization to organelle; is a establishment of protein localization to organelle
Aspect: biological process
Evidence codes: IMP mutant phenotype

Genes annotated directly (2):
- RBT5 (Rbt5p): acts upstream of or within, IMP PMID:18466294
- PGA10 (Pga10p): acts upstream of or within, IMP PMID:18466294
